Organism: Rattus norvegicus
Source: miEAA, miRBase Seed family mature

microRNAs (1):
rno-miR-143-5p

microRNA set: GUGCAGU
